# astroblastoma

Organism: Rattus norvegicus
Source: Rat Genome Database disease ontology annotations
Evidence codes: ISO sequence orthology

A malignant astrocytoma that is characterized by tumor cells with characteristics suggestive of an astrocytic origin (positive for GFAP), arranged perivascularly.

Genes annotated directly (2):
- Mir542 (microRNA 542): disease progression, ISO PMID:26286747
- Pik3r1 (phosphoinositide-3-kinase regulatory subunit 1): ISO PMID:26956052 | severity, ISO PMID:26286747

Further genes annotated to more specific terms (201):
Ptch1 Kit Smo Nras Fas Ret Nono Max Phox2b Brd3 Ntrk1 Skp2 Myc Birc3 Mipep Cdk9 Kmt2a Scml2 Nodal Birc2 Tsc1 Arid1a Lin28b Zic1 Fgfr3
Rassf5 Bard1 Ctcf Ifng Psmd14 Apc Ctdnep1 Ddx3x Elp1 Smyd4 Fbxw7 Alk Mtr RT1-Db1 Esr1 Mgmt Zfx Cdkn2a Kdm1b Chd7 Rbm15 Nkain2 Igf2bp1 Rad21 S100a4
Fgfr1 Smarce1 Vav1 Fli1 Rela Il1b Scnn1a Tbx2 Dis3 Sema3b Itm2b Mycn Palb2 Sncg Wrn Brd2 Lpar6 Ezh2 Chd5 Fancm Kdm5c Alox5ap Smarca4 L3mbtl2 Ptpn11
Msh6 Dock8 Rac1 Ptpn14 Otx2 Kdm3b Igf1r Mycl Nt5e Nnat Akt1 Pdgfra Kdm4b Dnmt3a Gstt1 Tsc2 Hras Ccnd1 Pten Bche Snrpe Yap1 Kras Ptch2 Notch2
Hand2 Kat6a Hace1 Serpinf1 Foxo3 Kdm6a Pecam1 Stat3 L3mbtl3 Cic Hes1 Men1 Cdk6 Kbtbd4 Rb1 Erbb2 Scg5 Ctnnb1 Hic1 Cd44 Ccne1 Tnf Isl1 Tert Pink1
Ifnb1 Ehmt1 Mpl Rassf1 Kdm4c Tbr1 Nf1 Map2k4 S100a6 Chek2 Atoh1 Pik3cg Sufu Pramex1 Aurka Dnmt1 Hgf Gstm1 mt-Co2 Arid2 Nme1 Dbh Il18 Tubb4a Th
Mmp9 Dicer1 Rad50 Chd6 Gps2 Crebbp Pon1 Esr2 Abcb1a Csnk2b Ewsr1 Myb Chaf1a Ntrk2 Akt3 Tnfsf10 Nsd2 Lmo1 Brd4 Mtfp1 Gli2 Nsd1 Braf Gnas Phf6
Pik3ca Map2k7 Arid1b Hif1a Med4 Met Atrx Irs2 Kmt2d Strada Gata3 Mir182 Cadm2 Brca2 Tp53 Pms2 S100a10 Cd55 Kmt2c Kif1b Gpr161 Pak4 Ank3 Prmt5 Hey1
Prkar1a

Identifier: DOID:7305
Synonyms: astroblastomas; ependymoastrocytoma; ependymoastrocytomas; neuroepithelial neoplasm; neuroepithelial neoplasms; neuroepithelial tumor
Parent terms: is a neuroectodermal tumor; is a malignant astrocytoma; is a Glandular and Epithelial Neoplasms
Child terms with annotated genes: astroblastoma, MN1-altered (1); retinoblastoma (20); Primitive Neuroectodermal Tumors (187); PERITONEAL GLIOMATOSIS (1)
